Organism: Homo sapiens
Source: DSigDB
Evidence: ChEMBL activity

Targets (1):
- RECQL (RecQ like helicase): Potency 10000.0 nM

Compound: prostaglandin B1
